Organism: Homo sapiens
Source: DoRothEA, low-confidence levels D and E
Confidence scale: A (highest, curated) to E (lowest, predicted from motifs or co-expression)

Confidence E, positive mode of regulation (721):
AAAS, ABCB6, ABCB8, ABHD14A, ABHD17A, ACADVL, ACAP3, ACD, ADAM33, ADAT3, ADCK1, ADCK5, ADISSP, AGAP3, AGAP6, AGER, AIP, AJM1, AK1, AKT2, ALDH16A1, ANAPC11, ANAPC7, ANKLE1, ANKRD10,
ANKRD13B, ANKRD13D, ANKRD37, ANKRD39, ANKRD54, ANKS3, ANO8, ANTKMT, AOPEP, APLP2, APTX, ARAP1, ARFGEF2, ARFRP1, ARL2, ARL6IP4, ARSA, ASIC3, ASPSCR1, ATG4B, ATP5F1D, ATP5IF1, ATPAF2, ATRAID, ATXN7L2,
AUP1, BABAM1, BACC1, BAD, BANF1, BANP, BAX, BCL7C, BECN1, BGLAP, BLOC1S1, BRAT1, BRF1, BRICD5, BTBD2, BTBD6, C12orf57, C15orf61, C17orf67, C19orf53, C1orf122, C1orf35, C20orf96, C3orf62, C8orf58,
C8orf82, CAPN10, CARD19, CARS2, CATSPERH, CBY1, CC2D1A, CCDC102A, CCDC106, CCDC124, CCDC159, CCDC167, CCDC24, CCDC28B, CCDC61, CCM2, CCS, CDC34, CDK10, CDK11A, CDK18, CDK5RAP3, CDPF1, CENPT, CEP131,
CFAP298, CFAP410, CHCHD1, CHCHD6, CHKB, CIAO2B, CIAO3, CIBAR1, CISD3, CLASRP, CLEC11A, CLTC, CNOT1, CNOT3, CNPY4, COA8, COLGALT1, COMMD7, COPRS, COPS6, COPS7B, COPS9, COX14, COX17, CRACR2B,
CRELD1, CROCC, CSKMT, CSNK1A1, CSNK2B, CTBP1, CTDNEP1, CUEDC2, CUL3, CUTA, CWC15, CXXC1, CZIB, DAZAP1, DCPS, DDAH2, DDB1, DDRGK1, DDX51, DDX56, DEAF1, DGAT1, DGCR6L, DGKZ, DHRS4L2,
DMAC2, DMPK, DNAJB2, DNAJC4, DONSON, DPH7, DPP7, DRD4, DTX3, DTYMK, DUS1L, DUT, DVL1, DXO, DYNC2I2, E2F4, E2F5, ECI1, ECSIT, EDF1, EEF1D, EIF3A, EIF3G, ELOF1, ELP5,
ELP6, EMC9, ENDOV, ENKD1, ENTPD6, ENTR1, ERCC1, ERCC3, ETV2, EVA1B, EXOSC1, FAAP20, FAM167B, FAM174C, FAM193B, FAM3A, FAM50A, FAM89B, FASTK, FBF1, FBXL12, FBXL6, FBXO44, FBXW4, FBXW5,
FDX2, FGF17, FHIP2B, FKBP2, FKBP3, FKBP8, FLCN, FLOT1, FLT3LG, FNTB, GADD45GIP1, GALT, GAMT, GAS2L1, GCK, GDI1, GEMIN7, GFER, GGT7, GIT1, GJC2, GLI4, GMPPA, GNPTG, GNRH1,
GNS, GPHN, GPR108, GPR137, GPS1, GPS2, GPX4, GRHPR, GSDMD, GTF3C5, GTPBP6, GUK1, H2BC5, HAGHL, HAUS8, HAX1, HCFC1R1, HDAC10, HDAC6, HES6, HEXD, HIGD1B, HIGD2A, HIKESHI, HMG20B,
HOOK2, HRAS, HSD11B1L, HSD3B7, HSF1, HSF4, HSPA1A, HSPE1, HTRA2, IFI27L2, IFT172, IFT20, IFT43, IFT46, IL13RA1, ILKAP, IMMP1L, INAFM1, INPP5E, INTS1, INTS11, IQGAP1, IRF3, IRF4, IRF7,
ISOC2, ISY1, ISYNA1, ITGAE, ITGB1BP1, IZUMO4, JOSD2, JTB, KAT2A, KCTD17, KIAA0930, KIFC2, KLC1, KLC2, KLHL17, KPTN, KRABD3, KRABD4, KXD1, L3MBTL2, LAGE3, LAMB2, LAMTOR2, LAMTOR4, LDLRAP1,
LEMD2, LIME1, LIN7B, LLGL1, LMF2, LONP1, LPCAT3, LRRC14, LRRC45, LRRC75A, LRSAM1, LSM10, LSM2, LSM4, LSM7, LUC7L, LYG1, LYRM4, LYSMD2, LZTR1, MACROD1, MAF1, MAMDC4, MAP1LC3A, MAP2K2,
MAP2K7, MAP3K10, MAP4K2, MAPRE3, MAST2, MBD3, MCRIP1, MCRIP2, MED11, MEF2B, METRN, METTL21A, METTL26, MIB2, MICOS10, MIER2, MIIP, MLF2, MLST8, MMP23B, MOSPD3, MPG, MPND, MPV17, MRGBP,
MRPL11, MRPL12, MRPL18, MRPL23, MRPL27, MRPL34, MRPL38, MRPL41, MRPL43, MRPL48, MRPL52, MRPL53, MRPL54, MRPL55, MRPL57, MRPS15, MRPS24, MRPS26, MRPS34, MRPS6, MSRB2, MTA1, MTLN, MTRFR, MUS81,
MUTYH, MYG1, MYPOP, MZF1, MZT2B, NAA10, NAA38, NAA60, NAALADL1, NAB2, NARF, NAT14, NAT9, NAXE, NCAPH2, NCKAP5L, NCOA4, NDUFA11, NDUFA13, NDUFA3, NDUFAF8, NDUFB11, NDUFB2, NDUFB4, NDUFB7,
NDUFB8, NDUFS1, NDUFS6, NDUFS7, NDUFS8, NENF, NME3, NME4, NOL12, NOMO2, NOSIP, NOTCH4, NPDC1, NPIPA3, NPRL2, NPRL3, NR2F6, NT5C, NT5M, NTHL1, NUBP2, NUTF2, OAZ1, OAZ2, OCEL1,
OGFR, OGG1, OST4, P3H1, P3H3, P4HTM, PABPN1, PACS2, PAGR1, PARD6A, PARP10, PARP16, PAXX, PCBD1, PCBP4, PCED1A, PCGF1, PCID2, PDCD5, PDCD7, PDZD4, PELP1, PEX6, PHF1, PHKG2,
PHPT1, PIAS4, PIH1D1, PIN1, PKN1, PLEKHJ1, PLGLB1, PLPP7, PLXNA3, PMF1, PMVK, PNPLA6, POLE4, POLR2H, POLR2I, POLR2J, POMGNT1, POP5, PPP1R12C, PPP1R14B, PPP1R16A, PPP1R37, PPP1R3F, PPP2R2D, PPP2R5B,
PQBP1, PRKDC, PRMT1, PRPF31, PRR14, PRR5, PSMA2, PSMC1, PSMG3, PTCH2, PTDSS2, PTOV1, PTPN11, PTRHD1, PYROXD2, QTRT1, RAB24, RABAC1, RABEP2, RABGGTA, RABL6, RAD52, RAD9A, RANBP1, RANBP3,
RANGRF, RASSF1, RBCK1, RBM10, RBM6, RCC1L, RCCD1, RCE1, RCN3, RECQL4, REX1BD, RFNG, RFPL3S, RFXANK, RHBDL1, RING1, RITA1, RNASEH2C, RNF166, RNF167, RNF208, RNF215, RNF220, ROGDI, RPL13,
RPL18, RPL24, RPL35, RPL8, RPP21, RPS15, RPS16, RPS19, RPS19BP1, RPS20, RPS27L, RSAD1, RUSC1, SAC3D1, SAMD1, SARS2, SAT2, SCNM1, SCNN1D, SCX, SEC63, SELENOH, SELENOW, SEMA3B, SERF2,
SERGEF, SERP2, SERPINB6, SGSM3, SGTA, SH3GLB2, SHARPIN, SHFL, SIGIRR, SIGMAR1, SIPA1, SIRT2, SLC12A9, SLC25A11, SLC25A39, SLC26A6, SLC27A1, SLC27A5, SLC31A2, SLC35E2B, SLC46A1, SLC4A2, SLC75A1, SLX9, SMDT1,
SMG5, SMG9, SMO, SNRNP25, SNRPA, SNRPD2, SOX12, SPACA6, SPAG7, SPAG8, SPIN2A, SPIN2B, SPINDOC, SPOUT1, SPR, SPRN, SPTLC1, SSBP4, SSNA1, ST3GAL3, STARD10, STARD3, STK24, STK25, STK32C,
STK36, STX10, STX1A, SUGP1, SYCE1L, TADA3, TAF10, TAF6L, TAFAZZIN, TAPBP, TARBP2, TARS3, TATDN2, TAX1BP1, TBC1D14, TBC1D24, TBCB, TBKBP1, TCAP, TCIRG1, TECR, TFPT, THAP3, THOC6, THOP1,
THYN1, TIMM44, TJAP1, TLE5, TM9SF2, TMEM106C, TMEM134, TMEM161A, TMEM203, TMEM205, TMEM219, TMEM221, TMEM223, TMEM234, TMEM256, TMEM39B, TMEM54, TMEM81, TMEM86B, TMEM94, TMUB1, TNFRSF25, TNFSF12, TP53I13, TPRA1,
TRADD, TRAPPC2L, TRAPPC5, TRIM16, TRIM27, TRIR, TRMT1, TRMT112, TRO, TRPT1, TSEN54, TSR3, U2AF2, UBAC1, UBALD1, UBE2J2, UBXN6, UCKL1, UCN, UNC119, UQCC1, UQCC2, UQCC3, UQCR11, UROS,
USE1, USF2, USP21, USP32, USP35, UXT, VEGFB, VKORC1, VPS28, VPS37D, WDR13, WDR83OS, XKR8, XRCC5, XYLT2, YIF1B, YJEFN3, YJU2B, ZBTB17, ZDHHC18, ZDHHC8, ZFAND2B, ZFTRAF1, ZFYVE19, ZGLP1,
ZMAT5, ZMYND19, ZNF205, ZNF32, ZNF341, ZNF358, ZNF414, ZNF428, ZNF524, ZNF575, ZNF576, ZNF630, ZNF688, ZNF692, ZNF76, ZNF768, ZNF775, ZNHIT1, ZNRF1, ZSCAN26, ZSWIM7

Transcription factor: ZNF511 (zinc finger protein 511)
